Organism: Caenorhabditis elegans
Source: WormBase development annotations

Genes expressed at this stage: WBPaper00040986 (111):
alr-1 aptf-4 attf-2 attf-4 B0310.2 C25D7.10 C50F7.5 cdc-5L ceh-16 ceh-21 ceh-27 ceh-36 ceh-41 ceh-43 ceh-6 cep-1 cnd-1 cwn-1 dhhc-10 die-1 dpl-1 dpy-31 dsl-1 eef-1A.1 egl-27
egl-5 elt-1 elt-2 elt-6 eor-1 F16B12.6 F21D5.9 fkh-4 gadr-1 glp-1 his-72 hlh-1 hlh-16 hlh-26 hlh-3 hmg-1.2 hmg-11 hnd-1 hsp-3 irx-1 isw-1 lgmn-1 lin-1 lin-11 lin-13
lin-26 lin-32 lin-39 lir-2 lsy-27 mab-5 madf-10 mel-28 mep-1 mir-57 mml-1 mnm-2 moe-3 myrf-2 nfyb-1 nhr-171 nhr-2 nhr-23 nhr-25 nhr-49 nhr-57 nhr-67 nhr-68 nhr-69 nhr-79
nob-1 pal-1 pax-3 pbrm-1 pes-1 pgp-2 pgp-3 pha-4 pros-1 R144.3 rbm-26 ref-1 ref-2 saeg-2 sdc-2 sdz-28 sdz-38 sea-1 skr-8 sma-9 sup-37 swsn-7 T22C8.3 tbx-11 tbx-35
tbx-38 tbx-8 tbx-9 tlp-1 tps-2 ttx-3 unc-130 vab-7 zip-8 zip-9 ZK185.1

Life stage: 197 min post first-cleavage Ce
The time period encompassing the 197th minute post first cleavage at 20 Centigrade with respect to Sulston's lineage tree.
Identifier: WBls:0000308
Parent terms: is a occurrent; is a C. elegans life stage occurring during gastrulation; part of gastrulating embryo Ce
